# SNRPB2

Organism: Homo sapiens
Source: miEAA, miRTarBase mature

microRNAs (30):
- hsa-miR-1277-5p
- hsa-miR-1468-3p
- hsa-miR-15a-5p
- hsa-miR-15b-5p
- hsa-miR-16-5p
- hsa-miR-193a-3p
- hsa-miR-195-5p
- hsa-miR-24-3p
- hsa-miR-302a-5p
- hsa-miR-3162-3p
- hsa-miR-3190-3p
- hsa-miR-424-5p
- hsa-miR-4524a-5p
- hsa-miR-4524b-5p
- hsa-miR-4661-5p
- hsa-miR-497-5p
- hsa-miR-503-5p
- hsa-miR-545-3p
- hsa-miR-548p
- hsa-miR-5692a
- hsa-miR-5692b
- hsa-miR-5692c
- hsa-miR-5696
- hsa-miR-579-3p
- hsa-miR-6074
- hsa-miR-646
- hsa-miR-664a-3p
- hsa-miR-664b-3p
- hsa-miR-6833-5p
- hsa-miR-6838-5p
